Transcription factor: Rnf2 (ring finger protein 2)
Species: Mus musculus
Database: TransmiR v3, ChIP-seq

Level 1: binding at a predicted promoter (157):
mmu-let-7a-2 mmu-mir-100 mmu-mir-101c mmu-mir-106a mmu-mir-10a mmu-mir-1195 mmu-mir-12178 mmu-mir-12180 mmu-mir-12181 mmu-mir-12183 mmu-mir-12184 mmu-mir-12185 mmu-mir-12186 mmu-mir-12187 mmu-mir-12188 mmu-mir-12191 mmu-mir-12192 mmu-mir-12193 mmu-mir-12194 mmu-mir-12195 mmu-mir-12196 mmu-mir-12197 mmu-mir-12199 mmu-mir-12200 mmu-mir-12201
mmu-mir-12202 mmu-mir-12203 mmu-mir-12205 mmu-mir-12206 mmu-mir-124-2 mmu-mir-124b mmu-mir-125b-1 mmu-mir-125b-2 mmu-mir-1271 mmu-mir-129b mmu-mir-130c mmu-mir-138-2 mmu-mir-141 mmu-mir-144 mmu-mir-182 mmu-mir-183 mmu-mir-187 mmu-mir-18b mmu-mir-1900 mmu-mir-1901 mmu-mir-1911 mmu-mir-1932 mmu-mir-1941 mmu-mir-1945 mmu-mir-1946b
mmu-mir-1953 mmu-mir-195a mmu-mir-196a-1 mmu-mir-196b mmu-mir-1970b mmu-mir-1970c mmu-mir-19b-2 mmu-mir-200c mmu-mir-203b mmu-mir-204 mmu-mir-20b mmu-mir-216b mmu-mir-218-1 mmu-mir-219a-1 mmu-mir-21c mmu-mir-3065 mmu-mir-3079 mmu-mir-3080 mmu-mir-3083 mmu-mir-3083b mmu-mir-3086 mmu-mir-3089 mmu-mir-3099 mmu-mir-3100 mmu-mir-3105
mmu-mir-335 mmu-mir-3471-1 mmu-mir-3473c mmu-mir-3475 mmu-mir-363 mmu-mir-378d mmu-mir-383 mmu-mir-3968 mmu-mir-451a mmu-mir-466f-4 mmu-mir-483 mmu-mir-484 mmu-mir-497a mmu-mir-497b mmu-mir-5104b mmu-mir-5119 mmu-mir-5126 mmu-mir-5129 mmu-mir-5135 mmu-mir-5136 mmu-mir-5615-1 mmu-mir-5620 mmu-mir-5627 mmu-mir-598 mmu-mir-599
mmu-mir-6236 mmu-mir-6337 mmu-mir-6347 mmu-mir-6352 mmu-mir-6369 mmu-mir-6376 mmu-mir-6416 mmu-mir-6546 mmu-mir-675 mmu-mir-680-3 mmu-mir-684-2 mmu-mir-6924 mmu-mir-695 mmu-mir-6980 mmu-mir-6981 mmu-mir-6982 mmu-mir-7011 mmu-mir-7012 mmu-mir-7022 mmu-mir-7025 mmu-mir-7040 mmu-mir-7088 mmu-mir-7091 mmu-mir-713 mmu-mir-718
mmu-mir-7216 mmu-mir-7220 mmu-mir-7233 mmu-mir-7239 mmu-mir-7240 mmu-mir-762 mmu-mir-7656 mmu-mir-7671 mmu-mir-7678 mmu-mir-7681 mmu-mir-7688 mmu-mir-7b mmu-mir-804 mmu-mir-8091 mmu-mir-8096 mmu-mir-8099-1 mmu-mir-8105 mmu-mir-8109 mmu-mir-8110 mmu-mir-8111 mmu-mir-8113 mmu-mir-8120 mmu-mir-875 mmu-mir-9-2 mmu-mir-92a-2
mmu-mir-935 mmu-mir-96 mmu-mir-9718 mmu-mir-9768 mmu-mir-9b-1 mmu-mir-9b-2 mmu-mir-9b-3

Level 2: binding at a promoter supported by high-throughput data (785):
mmu-mir-8114, mmu-mir-3097, mmu-mir-466m, mmu-mir-467a-6, mmu-mir-30e, mmu-mir-1938, mmu-mir-365-1, mmu-mir-3103, mmu-mir-6407, mmu-mir-7237, mmu-mir-16-2, mmu-mir-3091, mmu-mir-6899, mmu-mir-137, mmu-mir-6996, mmu-mir-376b, mmu-mir-6919, mmu-mir-30c-2, mmu-mir-669a-5, mmu-mir-1191a, mmu-mir-1894, mmu-mir-1929, mmu-mir-135b, mmu-mir-6353, mmu-mir-7008,
mmu-mir-379, mmu-mir-6990, mmu-mir-19a, mmu-mir-3057, mmu-mir-6974, mmu-mir-6926, mmu-mir-6540, mmu-mir-219a-2, mmu-mir-706, mmu-mir-6922, mmu-mir-329, mmu-mir-6925, mmu-mir-6927, mmu-mir-7000, mmu-mir-7649, mmu-mir-224, mmu-mir-1306, mmu-mir-6935, mmu-mir-181a-1, mmu-mir-669p-1, mmu-mir-467c, mmu-mir-219b, mmu-mir-1898, mmu-mir-7087, mmu-mir-134,
mmu-mir-1962, mmu-mir-7677, mmu-mir-5621, mmu-mir-6907, mmu-mir-6958, mmu-mir-3070-2, mmu-mir-8097, mmu-mir-107, mmu-mir-669a-3, mmu-mir-467a-5, mmu-mir-669a-8, mmu-mir-9-1, mmu-mir-6912, mmu-mir-7243, mmu-mir-466b-2, mmu-mir-6400, mmu-mir-466b-3, mmu-mir-26a-1, mmu-mir-7048, mmu-mir-466b-4, mmu-mir-466e, mmu-mir-7035, mmu-mir-7235, mmu-mir-3068, mmu-mir-6391,
mmu-mir-5710, mmu-mir-320, mmu-mir-101b, mmu-mir-7028, mmu-mir-377, mmu-mir-702, mmu-mir-8101, mmu-mir-3108, mmu-mir-7119, mmu-mir-1a-1, mmu-mir-487b, mmu-mir-409, mmu-mir-7082, mmu-mir-381, mmu-mir-450b, mmu-mir-6769b, mmu-mir-5134, mmu-mir-143, mmu-mir-3087, mmu-mir-103-1, mmu-mir-212, mmu-mir-744, mmu-mir-6967-1, mmu-mir-8118, mmu-mir-7021,
mmu-mir-27b, mmu-mir-3062, mmu-mir-103-2, mmu-mir-7652, mmu-mir-467a-8, mmu-mir-7213, mmu-mir-669a-1, mmu-mir-7687, mmu-mir-6992, mmu-mir-146a, mmu-mir-876, mmu-mir-6987, mmu-mir-7073, mmu-mir-412, mmu-mir-694, mmu-mir-5121, mmu-mir-7673, mmu-mir-3102, mmu-mir-467a-10, mmu-mir-8119, mmu-mir-872, mmu-mir-1190, mmu-mir-5623, mmu-mir-2861, mmu-mir-671,
mmu-mir-3472, mmu-mir-679, mmu-mir-7651, mmu-mir-367, mmu-mir-7225, mmu-mir-6953, mmu-mir-669l, mmu-mir-452, mmu-mir-7010, mmu-mir-707, mmu-mir-466c-3, mmu-mir-6976, mmu-mir-6965, mmu-mir-8107, mmu-mir-879, mmu-mir-130b, mmu-mir-6387, mmu-mir-378a, mmu-mir-7042, mmu-mir-8103, mmu-mir-3112, mmu-mir-124-1, mmu-mir-7038, mmu-mir-8093, mmu-mir-6994,
mmu-mir-6986, mmu-mir-6920, mmu-mir-7238, mmu-mir-219c, mmu-mir-297b, mmu-mir-3618, mmu-mir-501, mmu-mir-5123, mmu-mir-764, mmu-mir-7231, mmu-mir-1291, mmu-mir-7032, mmu-let-7f-2, mmu-mir-450a-2, mmu-mir-1931, mmu-mir-449c, mmu-mir-5622, mmu-mir-701, mmu-mir-297a-4, mmu-mir-421, mmu-mir-7067, mmu-mir-3082, mmu-mir-6971, mmu-mir-6942, mmu-mir-8106,
mmu-mir-7654, mmu-mir-22, mmu-mir-676, mmu-mir-1b, mmu-mir-147, mmu-mir-128-2, mmu-mir-153, mmu-mir-127, mmu-mir-3069, mmu-mir-6937, mmu-mir-7115, mmu-mir-6955, mmu-mir-302a, mmu-mir-7117, mmu-mir-1839, mmu-mir-7079, mmu-mir-3084-2, mmu-mir-7068, mmu-mir-6995, mmu-mir-1224, mmu-let-7a-1, mmu-mir-5618, mmu-mir-214, mmu-mir-300, mmu-mir-7017,
mmu-mir-323, mmu-mir-211, mmu-mir-505, mmu-mir-6998, mmu-mir-7052, mmu-let-7f-1, mmu-mir-3061, mmu-mir-302d, mmu-mir-343, mmu-mir-6961, mmu-mir-669m-1, mmu-mir-124-3, mmu-mir-669a-9, mmu-mir-130a, mmu-mir-15b, mmu-mir-139, mmu-mir-1934, mmu-mir-8102, mmu-mir-709, mmu-mir-8098, mmu-mir-466q, mmu-let-7g, mmu-mir-466g, mmu-mir-3066, mmu-mir-669c,
mmu-mir-6954, mmu-mir-93, mmu-mir-7085, mmu-mir-711, mmu-mir-5100, mmu-mir-3960, mmu-mir-2137, mmu-mir-302c, mmu-mir-7669, mmu-mir-26a-2, mmu-mir-449b, mmu-mir-678, mmu-mir-142a, mmu-mir-133a-2, mmu-mir-697, mmu-mir-3473e, mmu-mir-1298, mmu-mir-6984, mmu-mir-6906, mmu-mir-3109, mmu-mir-7045, mmu-mir-199b, mmu-mir-5120, mmu-mir-7080, mmu-mir-1933,
mmu-mir-3474, mmu-mir-34b, mmu-mir-99b, mmu-mir-6960, mmu-mir-1964, mmu-mir-6941, mmu-mir-340, mmu-mir-129-2, mmu-mir-7036b, mmu-mir-3060, mmu-mir-486b, mmu-mir-7049, mmu-mir-191, mmu-mir-551b, mmu-mir-6993, mmu-mir-31, mmu-mir-7116, mmu-mir-466h, mmu-mir-1249, mmu-mir-5130, mmu-mir-181c, mmu-mir-467a-2, mmu-mir-466b-7, mmu-mir-6938, mmu-mir-669o,
mmu-mir-185, mmu-mir-467e, mmu-mir-3547, mmu-mir-146b, mmu-mir-466p, mmu-mir-466c-2, mmu-let-7c-2, mmu-mir-7075, mmu-mir-3076, mmu-mir-7226, mmu-mir-669h, mmu-mir-6908, mmu-mir-106b, mmu-mir-7668, mmu-mir-7664, mmu-mir-7002, mmu-mir-5116, mmu-mir-7224, mmu-mir-7001, mmu-mir-541, mmu-mir-7660, mmu-mir-7016, mmu-mir-8116, mmu-mir-7092, mmu-mir-21b,
mmu-mir-3072, mmu-mir-6918, mmu-mir-669d-2, mmu-mir-7086, mmu-mir-362, mmu-mir-370, mmu-mir-1966, mmu-mir-1188, mmu-mir-495, mmu-mir-5098, mmu-mir-7665, mmu-mir-761, mmu-mir-3092, mmu-mir-7090, mmu-mir-467a-4, mmu-mir-7a-1, mmu-mir-500, mmu-mir-7056, mmu-mir-3077, mmu-mir-449a, mmu-mir-7026, mmu-mir-434, mmu-mir-7024, mmu-mir-6399, mmu-mir-7682,
mmu-mir-7033, mmu-mir-301b, mmu-mir-193a, mmu-mir-7074, mmu-mir-1912, mmu-mir-3058, mmu-mir-6933, mmu-mir-382, mmu-mir-135a-1, mmu-mir-16-1, mmu-mir-1906-1, mmu-mir-297a-2, mmu-mir-7679, mmu-mir-1951, mmu-mir-32, mmu-mir-186, mmu-mir-3078, mmu-mir-341, mmu-mir-6402, mmu-mir-7077, mmu-mir-700, mmu-mir-6909, mmu-mir-1957a, mmu-mir-299a, mmu-mir-7046,
mmu-mir-6345, mmu-mir-15a, mmu-mir-7027, mmu-mir-1955, mmu-mir-3094, mmu-mir-8094, mmu-mir-669m-2, mmu-mir-24-1, mmu-mir-361, mmu-mir-148b, mmu-mir-7050, mmu-mir-8090, mmu-mir-448, mmu-mir-7646, mmu-mir-669f, mmu-mir-136, mmu-mir-149, mmu-mir-3971, mmu-mir-1198, mmu-mir-199a-1, mmu-mir-7667, mmu-mir-688, mmu-mir-7037, mmu-mir-692-1, mmu-mir-450a-1,
mmu-mir-28c, mmu-mir-7006, mmu-mir-7059, mmu-mir-681, mmu-mir-3473f, mmu-mir-1942, mmu-mir-466c-1, mmu-mir-665, mmu-mir-669d, mmu-mir-1247, mmu-mir-7036a, mmu-mir-3101, mmu-mir-1960, mmu-mir-126a, mmu-mir-6897, mmu-mir-345, mmu-mir-3088, mmu-mir-6368, mmu-mir-7578, mmu-mir-486a, mmu-mir-574, mmu-mir-6916, mmu-mir-17, mmu-mir-6985, mmu-mir-669a-12,
mmu-mir-148a, mmu-mir-1193, mmu-mir-7043, mmu-mir-433, mmu-mir-1956, mmu-mir-1907, mmu-mir-9769, mmu-mir-7034, mmu-mir-6966, mmu-mir-7672, mmu-mir-8092, mmu-mir-7039, mmu-mir-324, mmu-mir-218-2, mmu-mir-8104, mmu-mir-346, mmu-mir-322, mmu-mir-467a-1, mmu-mir-132, mmu-mir-7018, mmu-mir-203, mmu-mir-7069, mmu-mir-140, mmu-mir-592, mmu-mir-758,
mmu-mir-7081, mmu-mir-532, mmu-let-7d, mmu-mir-26b, mmu-mir-539, mmu-mir-6405, mmu-mir-342, mmu-mir-615, mmu-mir-496a, mmu-mir-8112, mmu-mir-7041, mmu-mir-29a, mmu-mir-27a, mmu-mir-485, mmu-mir-1199, mmu-mir-301a, mmu-mir-467a-9, mmu-mir-691, mmu-mir-5124a, mmu-mir-193b, mmu-mir-7003, mmu-mir-125a, mmu-mir-7212, mmu-mir-1192, mmu-mir-128-1,
mmu-mir-7093, mmu-mir-669a-7, mmu-mir-297c, mmu-mir-297a-3, mmu-mir-6241, mmu-mir-3113, mmu-mir-504, mmu-mir-9-3, mmu-mir-7065, mmu-mir-466l, mmu-mir-21a, mmu-mir-544, mmu-mir-92b, mmu-mir-7019, mmu-mir-7653, mmu-mir-3473g, mmu-mir-1963, mmu-mir-1967, mmu-mir-721, mmu-mir-7055, mmu-mir-6336, mmu-let-7i, mmu-mir-5624, mmu-mir-7015, mmu-mir-7655,
mmu-mir-6384, mmu-mir-1197, mmu-mir-3073a, mmu-mir-669b, mmu-mir-7658, mmu-mir-5107, mmu-mir-181b-1, mmu-mir-3063, mmu-mir-3084-1, mmu-mir-7661, mmu-mir-338, mmu-let-7e, mmu-mir-1948, mmu-mir-3154, mmu-mir-6371, mmu-mir-23b, mmu-mir-466f-3, mmu-mir-7071, mmu-mir-5625, mmu-mir-101a, mmu-mir-6988, mmu-mir-5709, mmu-mir-155, mmu-mir-18a, mmu-mir-181d,
mmu-mir-6939, mmu-mir-6959, mmu-mir-3067, mmu-mir-7683, mmu-mir-339, mmu-mir-1893, mmu-mir-5103, mmu-mir-5106, mmu-mir-8095, mmu-mir-7084, mmu-mir-6957, mmu-mir-1895, mmu-mir-654, mmu-mir-467b, mmu-mir-453, mmu-mir-3098, mmu-mir-6950, mmu-mir-351, mmu-mir-708, mmu-mir-23a, mmu-mir-7675, mmu-mir-3106, mmu-mir-6921, mmu-mir-7004, mmu-mir-543,
mmu-mir-692-3, mmu-mir-6903, mmu-mir-6944, mmu-mir-6968, mmu-mir-30d, mmu-mir-6914, mmu-mir-302b, mmu-mir-5128, mmu-mir-1949, mmu-mir-25, mmu-mir-7650, mmu-mir-6911, mmu-mir-668, mmu-mir-28a, mmu-mir-411, mmu-mir-670, mmu-mir-540, mmu-mir-669a-6, mmu-mir-1930, mmu-mir-1843a, mmu-mir-698, mmu-mir-326, mmu-mir-542, mmu-mir-6359, mmu-mir-669a-2,
mmu-mir-7236, mmu-mir-687, mmu-mir-6900, mmu-mir-6979, mmu-mir-6901, mmu-mir-770, mmu-mir-717, mmu-mir-1927, mmu-mir-431, mmu-mir-6975, mmu-mir-669g, mmu-mir-6999, mmu-mir-667, mmu-mir-653, mmu-mir-6948, mmu-mir-29c, mmu-mir-488, mmu-mir-3093, mmu-mir-7118, mmu-mir-673, mmu-mir-5114, mmu-mir-7214, mmu-mir-3081, mmu-mir-669k, mmu-mir-6997,
mmu-mir-3064, mmu-mir-8100, mmu-mir-546, mmu-mir-7061, mmu-mir-5616, mmu-mir-152, mmu-mir-6970, mmu-mir-490, mmu-mir-6409, mmu-mir-3535, mmu-mir-6917, mmu-mir-5133, mmu-mir-30c-1, mmu-let-7b, mmu-mir-491, mmu-mir-3473a, mmu-mir-3552, mmu-mir-7051, mmu-mir-6943, mmu-mir-7a-2, mmu-mir-7070, mmu-mir-664, mmu-mir-3967, mmu-mir-489, mmu-mir-7023,
mmu-mir-331, mmu-mir-7009, mmu-mir-207, mmu-mir-350, mmu-mir-3569, mmu-mir-7030, mmu-mir-568, mmu-mir-466b-8, mmu-mir-467d, mmu-mir-3075, mmu-mir-3572, mmu-mir-6991, mmu-mir-882, mmu-mir-669i, mmu-mir-6973b, mmu-mir-1264, mmu-mir-425, mmu-mir-6963, mmu-mir-7047, mmu-mir-6335, mmu-mir-669j, mmu-mir-6905, mmu-mir-3473d, mmu-mir-19b-1, mmu-mir-380,
mmu-mir-6947, mmu-mir-466f-2, mmu-mir-29b-2, mmu-mir-669a-10, mmu-mir-3070-1, mmu-mir-7089, mmu-mir-6951, mmu-mir-5132, mmu-mir-6945, mmu-mir-6538, mmu-mir-1943, mmu-mir-6929, mmu-mir-7659, mmu-mir-6392, mmu-mir-3104, mmu-mir-466d, mmu-mir-7031, mmu-mir-6902, mmu-mir-376a, mmu-mir-7219, mmu-mir-6946, mmu-mir-6541, mmu-mir-1843b, mmu-mir-6934, mmu-mir-6973a,
mmu-mir-150, mmu-mir-7227, mmu-mir-466a, mmu-mir-1668, mmu-mir-6956, mmu-mir-7007, mmu-mir-8108, mmu-mir-5046, mmu-mir-5104, mmu-mir-6904, mmu-mir-6915, mmu-mir-5113, mmu-mir-3095, mmu-mir-466b-1, mmu-mir-690, mmu-mir-423, mmu-mir-1902, mmu-mir-7029, mmu-mir-145a, mmu-mir-1936, mmu-mir-7054, mmu-mir-98, mmu-mir-8115, mmu-mir-6539, mmu-mir-369,
mmu-mir-705, mmu-mir-7648, mmu-mir-669e, mmu-mir-6967-2, mmu-mir-466b-5, mmu-mir-7060, mmu-mir-7663, mmu-mir-151, mmu-mir-692-2, mmu-mir-6928, mmu-mir-5131, mmu-mir-6516, mmu-mir-1231, mmu-mir-6962, mmu-mir-466f-1, mmu-mir-466o, mmu-mir-7063, mmu-mir-1958, mmu-mir-188, mmu-mir-6898, mmu-mir-1981, mmu-mir-652, mmu-mir-672, mmu-mir-719, mmu-mir-7064,
mmu-mir-7058, mmu-mir-760, mmu-mir-92a-1, mmu-mir-376c, mmu-mir-7053, mmu-mir-6418, mmu-mir-494, mmu-mir-7674, mmu-mir-7666, mmu-mir-6989, mmu-mir-466n, mmu-mir-1968, mmu-mir-7662, mmu-mir-330, mmu-mir-686, mmu-mir-196a-2, mmu-mir-7657, mmu-mir-455, mmu-mir-154, mmu-mir-677, mmu-mir-874, mmu-mir-6896, mmu-mir-503, mmu-mir-6964, mmu-mir-6403,
mmu-mir-6936, mmu-mir-877, mmu-mir-466b-6, mmu-mir-6932, mmu-mir-6940, mmu-mir-5125, mmu-mir-33, mmu-mir-6930, mmu-mir-669p-2, mmu-mir-1892, mmu-mir-432, mmu-mir-7020, mmu-mir-467a-7, mmu-mir-199a-2, mmu-mir-20a, mmu-mir-763, mmu-mir-6910, mmu-mir-6977, mmu-mir-24-2, mmu-mir-7044, mmu-mir-5619, mmu-mir-1896, mmu-mir-6394, mmu-mir-493, mmu-mir-337,
mmu-mir-7670, mmu-mir-704, mmu-mir-7005, mmu-mir-7647, mmu-mir-467a-3, mmu-mir-5101, mmu-mir-7078, mmu-mir-5122, mmu-mir-34c, mmu-mir-30a, mmu-mir-7013, mmu-mir-223, mmu-mir-1947, mmu-mir-873a, mmu-mir-29b-1, mmu-mir-129-1, mmu-mir-1903, mmu-mir-669a-11, mmu-mir-6931, mmu-mir-210, mmu-mir-10b, mmu-mir-6952, mmu-mir-1950, mmu-mir-410, mmu-mir-375,
mmu-mir-6374, mmu-mir-1191b, mmu-mir-7057, mmu-mir-374b, mmu-mir-669a-4, mmu-mir-1982, mmu-mir-6537, mmu-mir-6913, mmu-mir-693, mmu-mir-666
